inner ear auditory receptor cell differentiation
Sus scrofa, Gene Ontology annotations

The process in which a relatively unspecialized inner cell acquires specialized features of an auditory hair cell.

Identifier: GO:0042491
Synonyms: auditory hair cell differentiation
Parent terms: is a hair cell differentiation; is a inner ear receptor cell differentiation
Child terms with annotated genes: auditory receptor cell fate commitment (1); auditory receptor cell development (8)
Aspect: biological process
Evidence codes: IBA biological aspect of ancestor; IEA electronic annotation

Genes annotated directly (2):
- MYO6 (myosin VI): involved in, IBA
- JAG1 (jagged canonical Notch ligand 1): involved in, IEA

Further genes annotated to more specific terms (9):
- CLRN2 (clarin 2)
- JAG2 (jagged canonical Notch ligand 2)
- KCNQ1 (potassium voltage-gated channel subfamily Q member 1)
- MYO3B (myosin IIIB)
- PAFAH1B1 (platelet activating factor acetylhydrolase 1b regulatory subunit 1)
- PLS1 (plastin 1)
- SLC4A7 (solute carrier family 4 member 7)
- SOD1 (superoxide dismutase 1)
- WHRN (whirlin)
